mitotic spindle (GO:0072686)
Caenorhabditis elegans, WormEnrichr library GO Cellular Component GeneRIF Predicted zscore

Set type: genes predicted for the term from their co-expression with genes already linked to it

Genes (200):
act-2, ani-1, apc-1, apc-17, apr-1, arid-1, athp-1, B0511.12, bltp-2, brf-1, C08F8.3, C32D5.10, C49F5.6, C50B6.3, C50F2.2, capg-1, cbd-1, ccep-97, ccr-4, cdc-25.1, cdk-2, cdt-2, ced-3, ced-9, citk-2,
cpb-3, crml-1, ctf-4, cye-1, cyk-4, D1044.6, dna-2, dnsn-1, dog-1, drp-1, drsh-1, dscc-1, dsh-2, duo-1, duo-3, ect-2, efl-1, egg-6, emb-5, ergo-1, F23D12.2, F26G1.1, F33E11.3, F46B6.5, fcd-2,
gla-3, gld-3, gldr-2, glp-1, gon-14, gon-4, gsox-1, H04D03.2, hat-1, hcf-1, hcp-1, hcp-2, hcp-4, hcp-6, him-1, him-17, hira-1, hmp-2, hrde-1, hsr-9, icp-1, ifet-1, imb-2, imb-3, ints-2,
ints-7, isw-1, K09E3.7, K12D12.5, kin-4, klp-18, klp-19, lat-1, lem-4, let-711, let-99, lex-1, lin-36, lin-54, lotr-1, mat-1, mbtr-1, mcd-1, mcm-10, mcm-2, mcm-3, mcm-4, mcm-7, meg-4, mel-28,
memi-1, mes-4, mex-1, mex-5, mip-2, mre-11, mrp-4, msh-6, mut-7, nasp-2, nefr-1, nemp-1, nmy-2, nos-1, npp-10, npp-14, npp-15, npp-21, npp-3, npp-5, npp-6, npp-7, npp-8, npp-9, ntl-2.2,
orc-1, orc-4, par-3, phf-10, pig-1, plk-1, pola-1, pold-1, pole-1, ppm-1.D, pqn-59, R119.1, rbm-26, rcor-1, rga-3, rha-1, rict-1, rif-1.1, rmh-1, rnp-8, rnr-1, rsa-2, samp-1, sas-1, scc-1,
scc-3, sep-1, set-21, set-9, sftb-1, sin-3, smc-3, smc-4, smc-6, smgl-2, snpc-4, snrp-200, spd-2, spt-16, sqv-5, srgp-1, sumv-1, sup-17, sur-2, swsn-7, T07C4.3, T24D1.2, tbcd-1, tim-1, tlk-1,
top-2, trcs-2, ubq-1, ubr-5, ulp-2, unc-71, usip-1, usp-48, W04A8.6, wago-1, wapl-1, wdr-5.3, wee-1.3, xpo-1, Y119C1A.1, Y48G1C.8, Y53F4B.9, Y57A10A.31, Y77E11A.7, zen-4, zif-1, ztf-20, zwl-1, zyg-12, zyg-9
